Organism: Homo sapiens
Source: Probes & Drugs

Targets (6):
- BLK (BLK proto-oncogene, Src family tyrosine kinase): cellular pActivity 5.23
- ABL1 (ABL proto-oncogene 1, non-receptor tyrosine kinase): cellular pActivity 6.93
- BMX (BMX non-receptor tyrosine kinase): covalent; biochemical pActivity 7.43; cellular pActivity 7.89
- KIT (KIT proto-oncogene, receptor tyrosine kinase): cellular pActivity 6.42
- PDGFRA (platelet derived growth factor receptor alpha): cellular pActivity 7.0
- PDGFRB (platelet derived growth factor receptor beta): cellular pActivity 6.89

Compound: PD136991
